DGIdb Drug Targets 2026
Organism: Homo sapiens
Source: Harmonizome
Sets of proteins targeted by drugs by data aggregation

## CSF1R INHIBITOR PLX73086
Genes: CSF1

## PENICILLIN V BENZATHINE
Genes: CYP2D6

## INSULIN SUSP ISOPHANE RECOMBINANT HUMAN
Genes: INS, INSR

## BIM 23034
Genes: SSTR3, SSTR2

## KLEBSIELLA PNEUMONIAE GLYCOPROTEIN
Genes: CXCL8

## BOMBESIN
Genes: NMBR, GRPR

## COMPOUND 2 [PMID: 19230660]
Genes: MRGPRX2

## CLOMIPHENE
A tertiary amine that has formula C26H28ClNO. (Chemical Entities of Biological Interest Ontology, CHEBI_3752)
Genes: ESR1

## [3H] CORTICOSTERONE
Genes: NR3C2

## COMPOUND 49 [PMID: 30889352]
Genes: SPHK2, SPHK1

## PROPARACAINE
Genes: SCN10A, CYP1A2

## RGS4 INHIBITOR 11B
Genes: RGS8, RGS4

## ETILEFRINE
Genes: GALR3

## JNJ-37822681
Genes: KCNQ3, DRD2

## COMPOUND 22 [PMID: 30457869]
Genes: NEU1

## BIMATOPROST (FREE ACID FORM)
Genes: PTGFR

## OSANETANT
Genes: TACR2, TACR3, TACR1

## ESTRADIOL VALERATE/DIENOGEST
Genes: PGR

## JNJ-67856633
Genes: MALT1

## QRFP43 (43RFA)
Genes: QRFPR

## TAPRENEPAG
Genes: PTGER2

## GSK-461364A
Genes: PLK1

## [125I]UROCORTIN 1 (MOUSE, RAT)
Genes: CRHR2, CRHR1

## R-343
Genes: SYK

## HGS-TR2J
Genes: TNFRSF10B

## COMPOUND 24 [PMID: 26987013 ]
Genes: CCR9

## [125I](3-IODO-TYR13)-MCH
Genes: MCHR1

## FAM-TRASTUZUMAB DERUXTECAN-NXKI
Genes: ERBB2, ESR2, ESR1

## COMPOUND 4G [PMID: 17709461]
Genes: FDFT1

## [D-TRP12,TYR34]PTH-(7-34) (BOVINE)
Genes: PTH2R, PTH1R

